Organism: Mus musculus
Source: miEAA, miRWalk GO mature

microRNAs (27):
mmu-miR-425-5p, mmu-miR-7b-5p, mmu-miR-149-5p, mmu-miR-34b-5p, mmu-miR-19b-3p, mmu-miR-301b-3p, mmu-miR-24-3p, mmu-miR-324-3p, mmu-miR-29c-3p, mmu-miR-16-5p, mmu-miR-758-3p, mmu-miR-124-3p, mmu-miR-223-3p, mmu-miR-340-5p, mmu-miR-26a-5p, mmu-miR-30e-5p, mmu-miR-136-5p, mmu-mir-29a, mmu-miR-29b-3p, mmu-miR-17-5p, mmu-miR-297a-5p, mmu-miR-541-5p, mmu-miR-9-5p, mmu-miR-362-5p, mmu-miR-15a-5p,
mmu-miR-181a-5p, mmu-let-7b-5p

microRNA set: GO0015293 symporter activity
